# hypermethioninemia with deficiency of S-adenosylhomocysteine hydrolase

Organism: Rattus norvegicus
Source: Rat Genome Database disease ontology annotations
Evidence codes: ISO sequence orthology

A hypermethioninemia characterized by autosomal recessive inheritance of psychomotor delay, severe myopathy, hypermethioninaemia and elevated serum creatine kinase levels that has material basis in compound heterozygous mutation in the AHCY gene on chromosome 20q11.

Genes annotated directly (1):
- Ahcy (adenosylhomocysteinase): ISO from OMIM; ISO from ClinVar PMID:15024124

Identifier: DOID:0111039
Synonyms: AHCY-RELATED DISORDER; hypermethioninemia due to S-adenosylhomocysteine hydrolase deficiency; hypermethioninemia with S-adenosylhomocysteine hydrolase deficiency; psychomotor retardation due to S-adenosylhomocysteine hydrolase deficiency
Parent terms: is a hypermethioninemia
